hsa-miR-664a-3p
Homo sapiens, DIANA-TarBase v9

Targets supported by Chimeric fragments (2):
- CDS1 (CDP-diacylglycerol synthase 1)
- HIF1A (hypoxia inducible factor 1 subunit alpha)

Targets supported by HITS-CLIP (149):
NEGR1, YTHDF3, SETBP1, ENSG00000288894, ENSG00000285238, SRSF1, DNAJA1, AGL, ANKRD28, UBE2V2, DPF2, SPATA7, BAZ1A, KLHL42, DDAH1, RBMXL1, MMUT, PDE7A, ZNF423, SYNRG, APPBP2, YTHDC2, BX664615.2, DMD, EIF3L,
ETF1, CHD3, RASSF8, RALBP1, NFYB, BAP1, PKIA, ST13, POSTN, TTN, ENSG00000288698, ARG2, HELLS, ADGRL2, TUG1, EFR3A, GLI3, SCAMP5, CCNI, SBNO1, NAMPT, USP13, PPP1CB, SYNE1, CSE1L,
PDCD6IP, KLHL2, TMEM87A, ENSG00000263020, ACTR3, TJP1, AP1G1, UHRF2, ITGB8, ITPR1, CHD4, CTNNBL1, CALM1, GOSR1, USP12, USP48, UBA3, DCAF5, INTS7, BRINP3, GPHN, TOX4, BCAT1, SPIRE1, MSH2,
UBA2, PRKDC, MBNL2, KLHL11, CPEB4, DCAF7, AADAC, FAM171B, STK4, ACTN2, SEC11C, SLC18B1, PHYHIPL, GPM6B, ARID1B, FOXN3, ZFYVE9, NUFIP2, FOXP1, OSBPL6, ANKFY1, FBXW7, BIRC6, LATS2, NKTR,
AGFG1, AGO2, DLC1, LRP1B, UBR5, UBE2H, PSMA3, DDX6, SPTAN1, SPART, SETD5, RASGRF1, EIF1AX, SLC12A2, GALNT18, NNT, TAFA1, PARP6, ZBTB6, AKAP11, DAAM2, STK38L, SREBF2, SEC31A, MOSMO,
SESN3, ASXL1, FOS, CYBB, EMC2, ENSG00000266086, COX7B, ARHGEF10L, IST1, PPP1CC, PALS2, UTY, NFIA, GNAL, CSNK2B, ACACA, ARHGAP21, SGMS2, NCKAP1, ENSG00000273025, MAPT, SNX4, PABPC1, PPP4R4

Targets supported by HITS-CLIP, PAR-CLIP (12):
COPS2, PKN2, INO80D, HSP90B1, HSPD1, CTBP1, ZBTB10, CS, TMEM248, ABI2, RPL32, RNF19A

Targets supported by PAR-CLIP (292):
ABCA1, ACTB, ACTR8, ADAM8, ADD1, AGPAT3, AHRR, ANP32A, APOBEC3B, APOBEC3G, ARF6, ARL2BP, ARL3, ATF4, ATG2B, ATP2C1, ATP5F1B, ATP6V1A, ATXN7L1, AZIN1, BBC3, BEX3, BLOC1S2, BMI1, BRCA1,
BRD10, BTAF1, BTBD10, C18orf32, C4orf33, CAND1, CARNMT1, CBFA2T2, CCDC14, CCNT2, CCT5, CDC37L1, CDK6, CEP192, CERS2, CHAMP1, CHD1, CHD7, CHEK1, CHMP1B, CLDN12, CMPK1, CNST, CREB3L2, CSNK1D,
CUL5, CYTIP, DEF8, DHX8, DIP2B, DLD, DLGAP1, DPP8, DRG1, DST, DUSP22, EDEM3, EDRF1, EIF4G2, ELF1, ELK1, ELMOD2, EPN1, ETV6, EVI5, EZH1, FAM169A, FAM199X, FBXL3, FBXO21,
FGF10, FIGN, FOXB1, FTH1, GADD45A, GLE1, GLRA3, GNB4, GPR180, GSKIP, H2BC4, H2BC8, HLA-A, HMGB1, HMGXB4, HNRNPH2, HNRNPUL2, HOXB2, HSDL1, IBTK, IFT52, IRF5, IRS2, JADE1, JCAD,
KBTBD2, KHSRP, KIF18A, KIF3A, KLF6, KMT2B, KMT2C, LAMC1, LARP4B, LBR, LCOR, LCP1, LDOC1, LEPROTL1, LGALS1, LONRF3, LRPPRC, LY75, MAD2L1, MAN1A2, MAP3K2, MAP3K4, MAPK6, MAPRE1, MAPRE2,
MBNL1, MCL1, MDH1, MED26, MMD, MRS2, MT-ATP6, MTHFD2, MTUS1, MYCBP2, MYO5A, N4BP2L2, NAP1L1, NARS1, NCOA2, NDFIP1, NDUFC1, NF1, NFIB, NMNAT1, NR3C1, NUP42, PAN3, PANX1, PCBP2,
PCNA, PCNX4, PHLPP1, PIAS1, PICALM, PIGO, PIWIL1, PKM, POLK, POLR2K, PPCS, PPFIBP2, PPIP5K2, PPM1A, PPP2CA, PPTC7, PRKX, PRRC2C, PTBP3, PURA, PURB, RAB11FIP1, RAB11FIP2, RAB30, RACGAP1,
RAN, RARS1, RBM18, RBM26, RCHY1, RELCH, REXO1, RIMKLB, RLF, RNF38, RNF41, RPA1, RPL4, RPL6, RPS29, RRM2B, SCAF4, SCD, SCGB3A2, SECISBP2L, SEMA6D, SEPHS1, SEPTIN2, SEPTIN6, SERTAD3,
SF3A1, SFPQ, SGPP1, SH3BGRL, SH3D19, SHISA5, SHOC2, SIRT1, SKA1, SLC16A1, SLC25A28, SLC30A5, SLC35E2A, SLC35H1, SLC38A2, SMAD7, SMARCA5, SMC2, SMUG1, SNX30, SPEN, SPTY2D1, STAM2, STK35, STOX2,
STX7, SURF4, SUZ12, SYNCRIP, SYS1, TAF2, TBL1XR1, TCF4, TDP2, TIMP2, TMED7, TNFAIP3, TNIK, TNRC6A, TNRC6B, TNRC6C, TOMM5, TOMM70, TP53INP2, TPCN1, TRAPPC8, TRIM2, TRIM8, TSPAN12, TSPYL4,
TTC33, TVP23B, UBE2D1, UBE2E1, UBE2I, UBE2Z, UBE3A, UBLCP1, UBN2, UBQLN1, UGCG, UPF2, USPL1, VNN1, VPS4A, WDR43, WDR7, WNK1, XPO1, XRCC6, YES1, YY1, ZBTB18, ZBTB20, ZBTB34,
ZBTB37, ZBTB39, ZBTB41, ZBTB7A, ZC3H12C, ZFAND3, ZMYM1, ZNF148, ZNF182, ZNF236, ZNF281, ZNF292, ZNF559, ZNF644, ZNF830, ZNF850, ZWILCH

Targets supported by qCLASH (6):
ARFGEF2 H2BC5 IER3IP1 MTREX RPS3A TMEM256-PLSCR3
